microRNA set: rRNA methylation
Species: Homo sapiens
Database: miEAA, miRPathDB GO Biological process mature

microRNAs (1):
- hsa-miR-29b-3p
